Term: muscular system
Species: Homo sapiens
Database: TISSUES (Jensen lab), knowledge channel; confidence from 1 to 5
Description: The bodily system that is composed of skeletal, smooth, and cardiac muscle tissue and functions in movement of the body or of materials through the body, maintenance of posture, and heat production.
Identifier: BTO:0001485
Parent terms: part of whole body
Child terms with annotated genes: muscle (1251); vertebrate muscular system (782)
Aspect: BrendaTissueOBO

Genes annotated directly: confidence 4, UniProtKB-RC (1422):
AATF, ABCA10, ABCB7, ABCC5, ABCD4, ABCF3, ABHD17A, ABHD8, ABI1, ACADSB, ACO2, ACOT8, ACP1, ACSS3, ACTA1, ACTA2, ACTB, ACTC1, ACTN2, ACTR1A, ACTR2, ACYP2, ADAMTS4, ADCK2, ADCY5,
ADGRE5, ADHFE1, ADSL, AEBP1, AEN, AGER, AGL, AK1, AKAP13, AKR1B1, AKT1, AKT1S1, ALAS1, ALB, ALDH2, ALDH6A1, ALG9, ALPK2, AMOTL1, AMPD3, ANAPC15, ANGPTL3, ANK1, ANKRD1, ANKRD17,
ANKRD2, ANKRD23, ANKRD9, ANO5, ANP32A, ANP32B, ANTXR2, ANXA3, ANXA5, AOAH, AOPEP, AP2A1, AP2B1, AP3D1, AP4B1, APCS, APEH, APMAP, APOA1, APOA2, APOBEC2, APOBEC3G, APOC2, AQP7, ARG1,
ARG2, ARHGAP29, ARHGAP9, ARHGDIA, ARHGEF1, ARID4B, ARID5B, ARIH2, ARPC4, ARPC4-TTLL3, ARRB2, ARRDC2, ART1, ART3, ASB10, ASB12, ASB5, ASNS, ASPH, ASS1, ATF2, ATF3, ATG13, ATOH8, ATP1B4,
ATP2A1, ATP2B1, ATP2B2, ATP2B4, ATP5F1C, ATP5MJ, ATP5MK, ATP5PO, ATP6V0B, ATP6V0C, ATP6V1G1, ATP8A1, ATP8B2, ATPAF2, ATRAID, AURKA, AURKB, AUTS2, B4GALT4, B7Z8C9_HUMAN, BAD, BANK1, BANP, BAZ2B, BCL6,
BCL7C, BCS1L, BEND5, BEST1, BIN1, BIRC5, BKGD, BLVRA, BMERB1, BMI1, BMP2K, BOD1, BOK, BOP1, BPIFA1, BPIFB1, BPNT1, BRD8, BROX, BTBD10, BTN3A1, BUD13, BZW1, BZW2, C16orf89,
C18orf32, C1QTNF2, C4BPB, C6orf89, C9orf78, CA3, CACNA1C, CACNA1S, CACNB1, CACNG1, CACYBP, CALML6, CAMK2B, CAMK2D, CAPNS1, CARD9, CASQ1, CASQ2, CAV3, CAVIN4, CBS, CBX8, CCAR1, CCDC106, CCDC137,
CCDC28B, CCDC85B, CCN4, CCN5, CCNB1IP1, CCND3, CCNI, CCR3, CD247, CD28, CD36, CD63, CD7, CD74, CD99L2, CDC20, CDC45, CDCA7L, CDH15, CDK4, CDK5RAP3, CDKN2D, CEBPB, CECR2, CELF1,
CELF2, CENPL, CEP43, CEP55, CERCAM, CERT1, CFAP20, CFHR1, CFL2, CGRRF1, CHAC1, CHEK1, CHEK2, CHMP2A, CHMP3, CHMP6, CHPF, CHRNA1, CHRNA10, CHRNB1, CHRNE, CHRNG, CHST8, CISD2, CKS1B,
CLCN2, CLCN3, CLCN4, CLCN5, CLCN6, CLCN7, CLDN10, CLMP, CLPP, CLPX, CLTCL1, CMBL, CMPK1, CMSS1, CMTM2, CMYA5, CNBP, CNNM3, CNST, COASY, COBL, COG4, COL2A1, COLQ, COMMD3,
COMT, COPS2, COPS4, COPS5, COQ10A, COQ2, COQ3, COQ8A, COX15, COX18, COX4I1, COX6B1, COX7A1, COX7C, CPAP, CPB2, CPT1B, CPZ, CR2, CRACR2A, CRCP, CRHR2, CRLF3, CRNN, CROCC,
CRTAC1, CRYAB, CSF2RA, CSNK1G1, CSNK1G2, CSNK2A1, CSRP3, CST3, CSTF1, CTC1, CTDNEP1, CTNNBL1, CTSF, CTSS, CUTC, CXCL13, CXCL16, CXXC5, CYBRD1, CYP26B1, CYSTM1, DAG1, DBN1, DBNDD2, DCAF5,
DCAF8, DCLRE1C, DDIT3, DDOST, DDX19A, DDX21, DDX27, DDX49, DDX5, DENND1A, DES, DFFA, DGCR8, DGKZ, DHDDS, DHFR2, DHRS4, DHRS7, DHX9, DIABLO, DIDO1, DIP2B, DIS3L, DISP1, DLC1,
DMD, DMGDH, DMPK, DMTF1, DNAJA3, DNAJB11, DNAJC18, DNASE1L1, DNASE2, DNMBP, DNTTIP1, DOCK11, DOCK5, DOCK8, DOK4, DOK5, DPP7, DRAP1, DSTYK, DTNB, DTNBP1, DTX2, DTYMK, DUSP11, DUSP13B,
DYNLT1, DYRK1B, DYRK2, DYSF, ECH1, ECM1, EDN3, EED, EEF1D, EEF1G, EEFSEC, EFEMP1, EFEMP2, EFHD2, EFTUD2, EHBP1L1, EHHADH, EI24, EIF1AD, EIF2AK4, EIF3B, EIF3C, EIF3D, EIF3E, EIF3I,
EIF3J, EIF3K, EIF3M, EIF4A2, EIF4E2, EIF5A, EIF6, ELAC1, ELOF1, EMC7, EMC8, ENC1, ENO3, ENOX2, ENTPD1, ERAP2, ESD, ESRRG, ETFB, ETFRF1, EWSR1, EXOC4, EYA4, FAAP20, FABP3,
FADS3, FAF2, FAM110A, FAM3C, FAM50A, FASTKD5, FBF1, FBP2, FBXO32, FBXO38, FBXO40, FBXO44, FCGR3A, FCHO2, FCRLB, FDFT1, FDPS, FEM1A, FEM1C, FGFR4, FGG, FGGY, FHL1, FHL2, FHL3,
FILIP1, FILIP1L, FKBP11, FKBP1B, FKBP3, FKBP7, FKBP9, FLII, FLNB, FLNC, FMO2, FNIP1, FNTA, FOXN3, FOXO3, FOXS1, FSCN1, FSTL1, FUNDC2, FYCO1, GADD45A, GADD45GIP1, GALNT5, GAMT, GAPDH,
GARS1, GAS2, GATM, GBF1, GCN1, GCSH, GDF15, GEMIN2, GGCT, GID8, GINS3, GIPC1, GJA1, GLI1, GLUL, GNAO1, GNAS, GNB1, GNL2, GOT2, GPAA1, GPATCH1, GPBP1, GPN1, GPR132,
GPSM2, GRB10, GRIPAP1, GSTA4, GSTM2, GSTM4, GSTO2, GSTZ1, GTF2F1, GTPBP6, GTPBP8, GTSE1, GYG1, GYS1, H0YN99_HUMAN, H0YNI0_HUMAN, H2AZ1, HACD1, HADH, HADHB, HAUS1, HAX1, HBB, HDGFL2, HDHD2,
HDLBP, HECTD1, HECTD3, HEXIM1, HEXIM2, HEYL, HHATL, HHIP, HHIPL2, HIF1AN, HIGD2A, HINFP, HK2, HM13, HMGA1, HMGCL, HNRNPA0, HNRNPH1, HNRNPK, HNRNPL, HNRNPUL1, HOMER1, HOXA10, HOXB9, HOXC6,
HOXC9, HRC, HSBP1, HSF1, HSP90AB1, HSPA5, HSPA9, HSPB1, HSPB2-C11orf52, HSPB6, HSPB7, HTATIP2, HTN1, HTN3, HTT, HYAL2, ICA1, IDH3B, IDI2, IFIT1, IFRD2, IGF2, IGFN1, IKZF5, IL11RA,
IL6ST, ILRUN, IMMT, ING3, INHBE, INMT, INO80C, INO80Cp, INO80D, INTS4, INVS, IRS1, IRX3, ITFG1, ITGA11, ITGA7, ITGB1, ITGB1BP2, ITGB2, ITGB3, ITGB6, ITPK1, JAKMIP2, JSRP1, KALRN,
KATNB1, KAZALD1, KCNA3, KCNA4, KCNA7, KCNG1, KCNG4, KCNIP2, KCNJ12, KCNMA1, KCNMB1, KCNN2, KCNN4, KCTD20, KDELR3, KHSRP, KIAA0319L, KIAA1191, KIF26A, KIFC3, KLHL41, KPNA3, KPNA4, KPTN, KRT17,
KRTAP4-12, KYAT1, KYNU, LAG3, LAPTM4A, LARP6, LCMT1, LCOR, LDB1, LDB3, LDHB, LEPROT, LHX4, LIMCH1, LINC02691, LLPH, LMAN2, LMAN2L, LMNB2, LMOD2, LMOD3, LRCH3, LRCH4, LRFN3, LRP3,
LRP4, LRPPRC, LRRFIP2, LSMEM1, M6PR, MAD2L1, MAFF, MAFG, MAGED2, MALL, MAMSTR, MANBA, MAP1A, MAP1S, MAP2K2, MAP2K3, MAP2K6, MAP2K7, MAP3K4, MAP4, MAP4K3, MAP7D3, MAPK12, MAPK6, MAPK7,
MAPKBP1, MARCKSL1, MARCO, MARS1, MAT2A, MB, MBD3, MBNL1, MBTD1, MCC, MCCC1, MCF2L, MCFD2, MCM2, MCM8, MCMBP, MDFI, MECP2, MED22, MEDAG, MEF2A, MEF2B, MEF2C, MEF2D, MEGF10,
MEI1, MEIS2, MEMO1, MESD, METTL14, METTL16, MFAP1, MFAP5, MFSD2A, MICU1, MID1IP1, MIDEAS, MIER1, MIF4GD, MIPOL1, MKRN3, MLF1, MLLT3, MMADHC, MMP1, MMP13, MMP3, MON1A, MOV10, MPC1,
MPHOSPH6, MPST, MRPL12, MRPL20, MRPL28, MRPL37, MRPL39, MRPL46, MRPL49, MRPS11, MRPS16, MRPS22, MRPS30, MRPS7, MRRF, MS4A6A, MSC, MSH2, MSH3, MSS51, MSTN, MTCH1, MTERF3, MTF1, MTFMT,
MTG2, MTHFD1L, MTMR6, MTRF1L, MUSTN1, MXRA5, MYBPC1, MYBPC2, MYBPH, MYF5, MYF6, MYH1, MYH10, MYH13, MYH14, MYH2, MYH3, MYH4, MYH7, MYH8, MYL1, MYL12A, MYL2, MYL3, MYL4,
MYL6B, MYLK2, MYO10, MYO18B, MYOD1, MYOG, MYOM1, MYOM3, MYOT, MYOZ2, MYPN, NAAA, NACA, NACA2, NAE1, NAP1L1, NAP1L4, NARF, NAT9, NBL1, NBN, NCAM1, NCAPH2, NCK1, NCOA1,
NCOA7, NDFIP2, NDRG4, NDUFA5, NDUFA6, NDUFA9, NDUFS2, NEBL, NECAB3, NECAP1, NEIL2, NEU3, NEURL2, NFATC3, NFIA, NFKB1, NFU1, NFYC, NGDN, NGRN, NHP2, NIFK, NKAIN4, NKIRAS2, NMD3,
NMNAT1, NMT1, NNT, NOM1, NONO, NOP53, NOS1, NPEPPS, NR1D1, NR2C2AP, NR4A1, NR4A3, NRAP, NRP1, NSA2, NSMAF, NSMCE2, NSMCE3, NT5C3A, NT5M, NTN5, NUDT1, NUDT6, NUP160, NUS1,
OBSL1, OGDH, OLFML3, OLR1, ORM2, OS9, OSGEPL1, P2RX1, P2RX6, P4HA3, P4HB, PABPC1, PACC1, PAF1, PALM2AKAP2, PALMD, PALS1, PANK1, PANK3, PAPLN, PARM1, PARP8, PARS2, PARVB, PATL1,
PAXBP1, PCBD1, PCBD2, PCBP2, PCDHB5, PCGF5, PCIF1, PCMT1, PCMTD1, PCNA, PCOLCE2, PCYT2, PDE11A, PDE3A, PDE4DIP, PDE5A, PDE7A, PDHA1, PDHX, PDIA4, PDLIM3, PDRG1, PDZD11, PEX14, PEX6,
PFKFB3, PFKL, PFKM, PGA4, PGF, PGM1, PGM2, PHB1, PHF10, PHGDH, PHKA1, PHKG1, PHTF2, PHYHD1, PHYKPL, PIK3AP1, PIK3R1, PIP5K1A, PIPOX, PITX3, PKD1L1-AS1, PKDCC, PKIA, PKN1, PLA2G4C,
PLD1, PLEKHA7, PLEKHO1, PLGLB1, PLGLB2, PLIN3, PLXNA1, PLXNA2, PLXNA3, PLXND1, PMM1, PNOC, POF1B, POLR1F, POLR2C, POLR3B, POLR3GL, POPDC3, POU5F2, POU6F1, PPA2, PPARGC1A, PPAT, PPDPFL, PPFIA3,
PPM1G, PPP1CA, PPP1CB, PPP1CC, PPP1R14A, PPP1R1C, PPP1R3A, PPP1R8, PPP2CA, PPP6R2, PPP6R3, PRADC1, PRDM8, PRECSIT, PREX2, PRG4, PRKAA2, PRKAB1, PRKAG1, PRKAG3, PRKN, PRMT2IP, PROX1, PRPF19, PRPF38B,
PRPF40A, PRRC1, PRSS36, PRXL2A, PSEN2, PSMA6, PSMB3, PSMB5, PSMC5, PSMD12, PSMD2, PSMD8, PSMD9, PSME1, PSME4, PSMG1, PSMG2, PTDSS1, PTGS2, PTP4A1, PTP4A3, PTPN21, PTPN23, PTPRC, PTPRU,
PTTG1IP, PUF60, PUM1, PUM3, PWP1, PWP2, PYGM, QPRT, RAB11B, RAB1B, RAB34, RAB35, RAB9A, RABGGTB, RAD52, RAI1, RAP1GDS1, RAPGEF3, RAPSN, RARS1, RASEF, RASIP1, RBM10, RBM23, RBM42,
RBMS1, RBMX, RCAN3, RCC1, RCC2, RDH11, REPIN1, REXO2, RFC5, RFX3, RGS1, RGS12, RHBDF2, RHEB, RHOBTB3, RILP, RIPK2, RMC1, RNF114, RNF13, RNF144B, RNF166, RNF185, RNF26, RNF8,
RNFT2, RNPS1, RORA, RORC, RP9, RPA2, RPH3AL, RPL13A, RPL14, RPL18A, RPL19, RPL21, RPL3, RPL35, RPL36AL, RPL3L, RPL4, RPL7, RPL9, RPLP0, RPN2, RPP38, RPRD1A, RPS13, RPS20,
RPS24, RPS28, RPS3A, RPS4X, RPS6, RPS6KA2, RPS6KA3, RPS6KA4, RRAD, RRM2, RTN4, RTRAF, RUNX1T1, RYBP, RYR1, RYR2, RYR3, S100A4, S100A8, SAC3D1, SAMM50, SBF1, SCAMP5, SCARA5, SCHIP1,
SCN1B, SCN4A, SCN7A, SDC2, SDC3, SDE2, SDHC, SDHD, SDIM1, SEC11A, SEC24C, SEH1L, SEL1L3, SELENBP1, SELENOW, SEMA4C, SEPHS2, SEPSECS, SEPTIN2, SEPTIN6, SERPINA1, SERPINF1, SESN2, SETDB1, SF1,
SF3B3, SFMBT1, SFPQ, SFXN2, SGCA, SGCB, SGCD, SGCZ, SGF29, SGTA, SH3BGR, SH3GLB1, SH3GLB2, SHC1, SHISA4, SHMT2, SHOX, SHOX2, SIGMAR1, SIKE1, SIM2, SIX1, SLAMF7, SLC12A9, SLC14A1,
SLC16A12, SLC19A2, SLC24A3, SLC25A11, SLC25A22, SLC25A25, SLC25A26, SLC25A3, SLC29A1, SLC2A3, SLC2A4RG, SLC30A9, SLC31A1, SLC35A4, SLC36A4, SLC38A10, SLC39A1, SLC41A1, SLC4A4, SLC4A7, SLC66A3, SLC7A2, SLFN11, SLIRP, SLN,
SMAD4, SMARCD1, SMG5, SMG9, SMIM20, SMN1, SMN2, SMPDL3A, SMPX, SMTN, SMUG1, SMYD1, SNAP25, SNAP47, SNRPA1, SNTA1, SNTB1, SNTB2, SNX1, SNX17, SOCS3, SON, SORBS1, SORT1, SPARC,
SPECC1L, SPG21, SPOCK2, SPOCK3, SPPL2A, SPRR3, SPTB, SPTBN1, SRL, SRPK3, SRPRA, SRRM2, SRSF10, SS18L1, SSB, SSPN, SSU72, ST14, ST6GALNAC6, STAC3, STAT5A, STBD1, STC2, STK40, STOML2,
STRA6, STRN4, STX18, STX3, STX4, STX6, SUCLG1, SUFU, SUPT5H, SUV39H2, SYDE1, SYMPK, SYNE1, SYNE3, SYNM, SYNPO, SYNPO2, SYPL2, TACC1, TACC2, TADA2A, TADA3, TAFAZZIN, TARBP2, TATDN1,
TBC1D10A, TBCD, TBX1, TCAIM, TCAP, TCEAL4, TCF12, TCF25, TCTA, TCTN1, TCTN2, TENT2, TENT5A, TFCP2, TFDP1, TGFB1I1, TGIF2, THBS4, THEM6, THG1L, THRA, THRSP, THUMPD2, TICRR, TIMCC,
TIMD4, TIMM17A, TIMM44, TINAGL1, TIPRL, TJAP1, TJP2, TLN2, TLX3, TM2D3, TM6SF1, TM9SF3, TM9SF4, TMA16, TMED10, TMED2, TMEM101, TMEM115, TMEM121, TMEM131L, TMEM150A, TMEM156, TMEM187, TMEM230, TMEM259,
TMEM52, TMEM62, TMEM98, TMOD4, TMX3, TNFRSF1A, TNKS2, TNMD, TNNC1, TNNC2, TNNI1, TNNI2, TNNI3, TNNT1, TNNT2, TNNT3, TOMM34, TOR3A, TOX2, TP53BP1, TP53I3, TP63, TPBG, TPD52L1, TPI1,
TPM3, TPM4, TRAPPC12, TRAPPC3, TRDN, TREM1, TRIB3, TRIM44, TRIM55, TRIM62, TRIM63, TRIM7, TRIP10, TRPC4AP, TSNAX, TSPAN3, TTC19, TTN, TUBA1A, TUBA8, TUBB2B, TUBB4B, TUBGCP3, TUT7, TVP23B,
TXLNA, TXLNB, UAP1, UBA6, UBE2D1, UBE2J1, UBE2V1, UBE4B, UBFD1, UBQLN1, UBXN11, UCHL1, UCP2, UCP3, UGP2, UMPS, UNC13D, UROD, USB1, USE1, USO1, USP11, USP45, UTP11, UTP14A,
UTP4, VAMP1, VARS1, VCAN, VDAC1, VGLL2, VIT, VLDLR, VNN2, VOPP1, VPS37A, VPS37B, VPS51, VTA1, WBP11, WDR62, WDR74, WDR81, WDR83, WIZ, WNT5B, WSCD1, XIRP1, XIRP2, XPO4,
XRCC3, YAF2, YBX3, YIPF1, YIPF7, YME1L1, YWHAG, YY1AP1, ZBTB43, ZC3H10, ZC3H14, ZC3H15, ZC3H7A, ZCCHC17, ZCCHC2, ZDHHC6, ZDHHC9, ZFP28, ZFPL1, ZFYVE19, ZMYM3, ZNF106, ZNF114, ZNF143, ZNF185,
ZNF2, ZNF225, ZNF226, ZNF23, ZNF385B, ZNF420, ZNF471, ZNF526, ZNF551, ZNF556, ZNF581, ZNF582, ZNF589, ZNF717, ZNF74, ZNF770, ZNF771, ZNF773, ZNRF3, ZSCAN18, ZSCAN20, ZWINT
